Organism: Rattus norvegicus
Source: Gene Ontology annotations
Aspect: biological process
Evidence codes: IBA biological aspect of ancestor; IEA electronic annotation; ISO sequence orthology; ISS sequence or structural similarity

Genes annotated directly (4):
- Nbr1 (NBR1, autophagy cargo receptor): involved in, IBA
- Smurf1 (SMAD specific E3 ubiquitin protein ligase 1): involved in, IEA; ISO
- Sqstm1 (sequestosome 1): involved in, ISS; IEA; ISO
- Irgm (immunity-related GTPase M): involved in, ISO

Further genes annotated to more specific terms (3):
Clu, Hspa8, Lamp2

GO term: protein targeting to vacuole involved in autophagy
The process of directing proteins towards the vacuole using signals contained within the protein, occurring as part of autophagy, the process in which cells digest parts of their own cytoplasm.
Identifier: GO:0071211
Parent terms: is a protein targeting to vacuole; part of autophagy
Child terms with annotated genes: protein targeting to lysosome involved in chaperone-mediated autophagy (3)
